Gene set: PMC2639036__F1
Species: Homo sapiens
Database: Harmonizome dataset PFOCR Pathway Figure Associations 2023
Description: Single-strand break repair pathways (Pathway Figure Optical Character Recognition, )
Study: PMC2639036
Link: https://pfocr.wikipathways.org/figures/PMC2639036__F1.html
Set type: pathway

Genes (8):
- FEN1 (flap structure-specific endonuclease 1)
- LIG3 (DNA ligase 3)
- OGG1 (8-oxoguanine DNA glycosylase)
- PCNA (proliferating cell nuclear antigen)
- PNKP (polynucleotide kinase 3'-phosphatase)
- POLB (DNA polymerase beta)
- POR (cytochrome p450 oxidoreductase)
- SSB (small RNA binding exonuclease protection factor La)
